# SLC2A5

Organism: Homo sapiens
Source: miEAA, miRTarBase mature

microRNAs (49):
- hsa-miR-1226-5p
- hsa-miR-1247-3p
- hsa-miR-1266-3p
- hsa-miR-1304-5p
- hsa-miR-140-3p
- hsa-miR-1827
- hsa-miR-1914-3p
- hsa-miR-3135a
- hsa-miR-3184-5p
- hsa-miR-3650
- hsa-miR-3664-3p
- hsa-miR-3689d
- hsa-miR-383-3p
- hsa-miR-3914
- hsa-miR-3929
- hsa-miR-423-5p
- hsa-miR-4302
- hsa-miR-4326
- hsa-miR-4433a-3p
- hsa-miR-4478
- hsa-miR-4649-3p
- hsa-miR-4695-5p
- hsa-miR-4722-5p
- hsa-miR-4768-3p
- hsa-miR-4790-3p
- hsa-miR-485-5p
- hsa-miR-510-5p
- hsa-miR-512-5p
- hsa-miR-5194
- hsa-miR-649
- hsa-miR-665
- hsa-miR-670-3p
- hsa-miR-6733-3p
- hsa-miR-6734-5p
- hsa-miR-6738-5p
- hsa-miR-6799-5p
- hsa-miR-6802-5p
- hsa-miR-6808-5p
- hsa-miR-6815-5p
- hsa-miR-6834-5p
- hsa-miR-6851-5p
- hsa-miR-6865-5p
- hsa-miR-6884-5p
- hsa-miR-6893-5p
- hsa-miR-7160-5p
- hsa-miR-7977
- hsa-miR-873-5p
- hsa-miR-9-5p
- hsa-miR-940
